# ZNF770

Organism: Homo sapiens
Source: Harmonizome dataset JASPAR Predicted Human Transcription Factor Targets 2025
Set type: transcription factor
Association: target gene-transcription factor associations predicted using known transcription factor binding site motifs
Measurement: association by computational motif search

zinc finger protein 770.  (NCBI Entrez Gene Database, 54989)

Genes (2500):
PRR20E, LCN6, H4C15, TMEM87B, H3C7, ZSCAN22, POLR2J3, BRD1, TOR1A, SLC39A13-AS1, PRSS33, CADPS, FAM120A, PLIN4, RRM2B, NBPF10, TTLL12, OPN1MW3, SLC25A6, TRIM6-TRIM34, NOTCH2NLB, IZUMO4, PPP3CA, UBL4A, RCAN1,
GRB10, PGAM4, TTC9C, HNRNPUL2, GRID1, PITX1, TCFL5, CASKIN1, MBD1, SNRPD2, CCDC9, LEPROT, MOB3A, ATP5F1D, PABPC1L2A, PRR36, PPP1R13B, MTMR14, IRF2BP1, FAM240C, DAND5, NPIPA2, NPW, ZNF598, FAM25G,
KCNH8, ZFTRAF1, TMSB15C, ACD, PSG8, TVP23C-CDRT4, PNPLA2, FMNL3, ZFYVE21, CT47B1, SF3A2, SCO2, PTBP1, NPIPA8, POTEF, RNF19B, KCNJ4, HMX1, MELTF, LPAR2, UNC13D, LYNX1-SLURP2, LYNX1, REPS1, VPS37B,
NCAPH2, ANKRD54, CERS1, RTP3, LMF2, ZMYND19, AURKAIP1, CTDSPL, AVPR2, CSNK2A2, GNG12, WDR43, SLC25A15, SLC44A2, PPM1F, RRP1B, CRB3, MSL3B, NFATC2IP, EIF5AL1, XRCC3, LARP4, RELB, TLCD3A, EXTL1,
POLK, MRPL35, ZSCAN1, CARD10, HTR1D, LONP1, MRPL41, GATD1, CERS6, ALYREF, SEC16A, POLGARF, KLHL11, SLC4A7, DPEP2, GDNF, KYAT1, CYP2W1, PRICKLE1, PROCA1, ALPP, SMIM44, ALG12, ISOC2, MT3,
RFFL, HNRNPA0, NLRP3, ANKRD63, CACNA2D3, RNASE1, DDA1, DIP2B, GPHRA, CCZ1B, AKAP17A, QTRT1, PRTN3, TANK, COASY, PCBP3, RNF103-CHMP3, NANOS1, TM9SF3, CST3, GPRIN1, PITPNA, SMARCC2, MINDY4, STK39,
NCKAP1, H2BC4, VDAC2, DGAT1, TMEM54, PIP4K2C, LARP1, DYNLT2B, DHTKD1, HPRT1, H2AC11, MRPS34, EP400, CT47A7, CT47A4, CT47A3, CT47A2, CT47A1, CT47A9, CT47A8, CT47A6, CT47A5, CT47A12, CT47A11, CT47A10,
TUG1, TTLL10, FGD1, PCSK4, USP48, TARBP1, SREBF1, APOL2, DCXR, FAM174C, MAP6, C1QL1, IL11, RRBP1, TBC1D9B, TRIM33, ST20-MTHFS, PCSK7, PRPH2, ZNF644, ARPC4-TTLL3, KCNQ3, CTSW, ACSL1, RNF214,
GUSB, CLCF1, NAP1L4, SLC44A4, CREBBP, SLC61A1, PTPN11, ABRAXAS2, NUP214, ZNF789, TSPY10, RPS3A, MAPK14, RPN1, UBA2, FAM234A, RRP12, TIMM50, MIEF2, HNRNPU, GPAT4, SLC6A3, ADAMTSL4-AS2, CCDC74A, STT3A,
DCUN1D2, FUT2, LFNG, CSTB, SFTPD, ANKRD50, FRRS1L, PGBD5, NRAS, TCAF2, SNAP29, UBTF, NAPSA, SPAG9, TEX38, TSTD1, PSMD13, SIRT3, PIP5K1C, CRTC2, KMT5B, SMARCA4, KLC4, NACAD, RAP1GDS1,
PRNP, POLR1A, PXMP2, SPPL3, ANGPTL2, CEP43, PRKCA, MORC2, FBF1, MCM7, HMGN1, TXN2, ARFGEF3, CHEK2, MYCBP2, PPP1R9B, PSMA7, HNRNPC, CBX4, LRIG1, ANKRD11, DNMT3A, NSMAF, ZNF652, DOCK9,
RUVBL2, PARD6A, MRGPRX3, SLC6A4, POLR2J2, POLR2J, GTPBP3, FLII, RHEB, DDX51, MYO1E, JUND, SLC7A8, ASCL2, MGARP, STRBP, OR2V1, RMDN3, RIN3, ILRUN, SQSTM1, FBXL15, SPG7, DPEP3, GCSH,
DLG5, GON7, HES7, HERC3, VPS9D1, CRYBG2, LARP4B, MAP3K9, MMP15, FGF19, HES6, AUH, AGO2, DOK7, DUSP13B, SETD5, CRTAC1, PURB, TMEM129, HMX3, APOL4, KLHL21, FBXL14, ANKRD44, NUP210,
GRIN2D, MRPL40, IGDCC3, BICDL2, FBXL16, ZNF629, KCNA7, CHTF8, DERPC, KIAA2013, KRTAP5-11, PLPPR3, APOC4, ASL, RAD54L, LILRA6, UPF1, LGALS9, MRPL52, HM13, IKZF4, RBM6, RITA1, MYL7, MIA,
ASAP3, TSPAN10, RBM5, FOXK2, ZNF738, RAB25, ASMT, CCDC117, MEI1, SPSB1, ZNF821, SIX5, AGMAT, RIMBP3C, RIMBP3, NETO2, VPS37D, GIGYF1, LATS2, PWWP2A, TMEM201, ATP6V1E1, SKIDA1, DPH7, NPC2,
RAB11FIP3, H2BC6, PEAR1, IGFALS, ACOD1, TATDN2, GRIN3B, SAR1A, MTCL2, PTPN18, TRIM28, LITAFD, UQCR11, MCCC2, POLM, ANAPC7, ADAMTSL5, LTBP3, KDSR, MPP3, ARPC1B, SH2D3C, MROH6, TSLIG3C, RDH13,
SUMO2, BRF1, RCAN2, NOM1, ZNF768, TOE1, MLXIP, RAPSN, CABP2, USP32, TMEM130, STARD9, MAIP1, KIF21A, INTS3, PSMG2, SPIRE1, CHRAC1, MAPK8IP2, TSR3, SHPK, PKN2, MSL3, GUK1, CAMKK2,
ASMTL, SPDYE2B, SPDYE1, SPDYE2, SGSM1, HLCS, NHLRC1, COMMD7, RAP1GAP2, DSTYK, EIF1B, IL1RN, PGP, DNMBP, NHSL3, SHISA2, RUMY1, BOLA2B, QTMAN, SLC26A1, PRSS55, CTNND2, ELF2, ELOF1, CDH15,
MAFA, ULK2, ZNF44, HYCC1, DOT1L, FXYD6-FXYD2, FRAT2, AMFR, ADSS2, SCUBE1, USP6NL, PPP4R1, MAP1LC3B, ATP2B4, BCL11B, CIAO3, LRP6, INPP5K, MYO1D, PHF13, ALPK3, PHF23, SRMS, RBMY1D, SPATA32,
MGAT4B, CHCT1, GPR135, RDH14, HECTD4, MIB1, TMEM80, TPGS1, KIF13A, RHBDF2, KCNK5, COL1A2, HAUS7, TSNARE1, GYS1, SNAPC4, PPP1R3G, HSPA6, BRMS1L, HAND2, UXT, CNN3, LY6H, YAF2, GALNTL6,
ZNF860, CPNE7, HOMER3, ATP2A3, ERLN, NOC4L, INTS1, PPHLN1, CDKN2C, UCN, CHRM1, SLC17A7, ARAP3, RORA, HCN4, MTSS1, POLR1D, GATA1, KDELR1, KIAA0753, TXNDC17, SMAD2, NCBP3, ZNF367, FYTTD1,
RPL15, IGSF9B, KCNB2, TEAD3, DACT3, DLL3, ZYX, H2AZ2, NLRX1, ANXA9, CPNE1, AZU1, BATF2, ANLN, MATCAP2, SLC3A1, CCL25, CAND2, LRRC24, GALR3, PLSCR3, LIPG, SLC7A7, LIMS1, KMT5A,
TOR1B, NEMP2, RPL3, EIF4G1, ATG4C, HOXB9, PCNX3, LY6L, CPOX, MRI1, LAMP3, FAM180B, MDM4, BCL2L12, TBL3, ARIH2, PCBP4, ABCF2, NBPF14, GNA11, ZNF32, PSMB11, DDX46, CDK10, AOPEP,
SNRNP35, ADAMTS16, MED18, SYNGR2, PDCD7, SACK1D, ARID5A, NLGN3, LRRC42, TROAP, DELE1, NDUFAF4, DIP2C, TNFRSF4, IRAK1, SLC25A33, COX4I2, FAM169A, COQ5, HORMAD1, MAP3K11, PRMT3, PDCD6, MED16, TSGA10IP,
B3GNT9, TLCD1, SLC52A3, AKIRIN2, EGLN1, ZNF497, EVPL, CITED4, TMEM86A, ZNF853, CREBL2, PRPF8, DTX2, NFYB, NUSAP1, PI4KA, TBC1D12, LIMD1, ZFP36L2, DPF2, CHORDC1, PSMA4, DGKE, CACUL1, NELFCD,
TMEM237, TTC19, ZSWIM7, SNX22, DNLZ, NDUFAF1, ZNF805, SOAT1, GNPTG, FOXA3, FASN, FBXO7, TTC22, DNAAF9, BHLHA9, PRIMA1, USP27X, SIM2, OTUD7A, PRMT1, CYB561, CEP57, TBC1D17, ATMIN, SLC25A23,
LMF1, FZR1, BIN2, PTPN9, LTA, FLT1, CNOT8, RPH3AL, MEX3D, CORO1A, TARS3, MMP28, PRSS51, IFI35, RNF126, FAM236C, DNM1, TCEAL8, CEP295NL, SLURP1, NPPC, LETM2, NPIPB2, PLK5, SS18L1,
TAF11L7, SLC38A10, AMDHD2, TMED7-TICAM2, METTL27, OR13J1, ART3, SLC9D1, FBXL20, N4BP2L1, SNRPD3, GUCD1, CNBP, TKFC, NDUFAB1, CLIP1, RPL7A, KCNJ11, ABR, MYO9A, ARMC6, SRGAP2, DAG1, LRRC3, SLC15A3,
ACTR3B, MICALL2, SRXN1, IGDCC4, TP53RK, TMEM184A, SLMAP, PXDC1, CYB5D2, TONSL, WDR91, PTK6, LRFN1, LSP1, ERVH48-1, NDST1, GAREM1, FCHO1, LAMTOR1, PIEZO1, ZNF443, TMEM132B, TRIM3, ASXL2, TAF5L,
MED10, REEP6, NAIF1, CACNG7, BCAP31, FAT1, MYO3A, TMCC3, TMED5, RET, PON2, CD248, SAMD4A, SACK1C, DENND2A, ZP4, ETF1, ANO8, HES2, ESPN, RAB11FIP2, RBMY1B, C1QTNF5, NOXO1, APBA1,
SYDE2, GET4, LRRC45, ANXA7, MIS18A, MEAF6, ZNF799, ABHD3, EDEM3, P3H3, RNF208, NT5C2, SHISA5, COLEC12, DHX33, HSPH1, FHIP2A, USF3, GSK3A, NDUFS8, LGALS9C, CYTH1, ADCY9, PTTG1IP, FOXO6,
ANPEP, HES3, SPSB3, SHLD1, SH3GL1, AMH, XKR7, ARHGAP39, TOX4, TMEM259, UBIAD1, PURG, TMEM127, LILRA2, ESRP1, PPP1R35, SLCO3A1, RPL18, HJURP, NACC2, NPIPA6, PIGZ, MXD4, AKT2, ALDH3B1,
TMSB15B, HEBP2, EBI3, CCDC169-SOHLH2, WASHC1, RPS27L, WAPL, IQANK1, PAH, TTC31, PFDN6, MZT2A, SMARCD2, GALNT18, SELENOP, NIN, PHKA2, ZBTB2, DENND5B, PRSS36, ICAM4, SPIB, PAQR6, CHD6, RCOR2,
RBFOX3, NR0B1, RGL4, NAP1L1, STAU2, COPZ2, KMT2B, GNB1, HID1, EGLN3, FGFR2, THRB, SPTBN1, FSTL1, NUP98, AKIP1, DENND2B, ERO1A, C1QL4, E2F1, GAL3ST3, LRRC7, TMEM114, APEH, BAD,
NKD1, LAMA5, GRIN2C, INSR, IRF2BP2, FZD8, CPSF3, TMEM221, POU3F1, PLEKHA7, CCP110, FNIP2, TPSG1, DBN1, BCAR3, CEACAM7, PITPNM3, TNIP2, KRTAP5-7, RASAL3, VSTM4, SAMD1, MSANTD2, CFAP97, SRCIN1,
PAGE1, GBX1, KCNG1, SH3PXD2A, SPTSSA, ATL2, SEPHS1, ARFGAP1, MCRIP1, NINJ2, TET3, LOC390937, FAM53A, NCAM2, GINS1, ABHD12, RBM12, ENTPD4, ZNF714, SBSN, ZNF211, NPIPB15, CYP20A1, INKA1, NRBP1,
KDM4C, ZNF257, HNRNPH3, MEPE, SRRM3, CNN2, DIDO1, EIF4G2, LUC7L3, IFITM3, SNX10, BBS5, RIN1, CTPS1, H1-8, ZBTB45, ZNF282, ANKRD26, TNFRSF10D, TSKS, RFPL1, PEMT, USP44, DUSP7, SNRNP70,
ACP5, RIOX1, ESR1, REC8, HPD, CAMLG, SET, TNFRSF14, RFESD, TUBB2A, TEX30, BEX3, P2RY8, RBM14-RBM4, TELO2, RPL22, CD22, PPP4R3A, GLOD5, SENP6, CCNJL, KLF2, IL13, TNFSF12-TNFSF13, MRPL45,
ELK4, CCDC57, RBPMS2, RBM44, PRP4K, AGO4, MND1, SCYGR8, CCNI, KEAP1, MVD, FCGRT, PSMG3, FBXO47, SKOR1, ETAA1, NEK6, YJEFN3, UBE4B, CDCP1, CD63, UPB1, BNIPL, COPS4, GPBAR1,
ZNF771, BECN2, PHEX, ZNF638, PLOD2, APOBEC3H, DEGS1, GCM2, POLR3A, COQ6, ZNF766, KCTD5, PLP2, RPS7, POLE2, BMERB1, PSMB6, STK11, CIMAP1D, S100A11, PPIL3, SCRG1, SOAT2, VPS26A, PRRC2B,
SLC2A4RG, FLVCR1, UBE2Z, PWP2, DECR2, TRNAU1AP, AGAP6, DENND1A, RPEL1, IRAK2, PLEKHG6, IER3IP1, UBE2M, PNRC2, PNKD, POU5F1, ITPRIPL2, ABL2, ARHGEF15, AFG1L, TCTN2, EHD2, TRAPPC6A, ZNF280D, DDX6,
COPE, RPSA2, ANKRD30A, BTBD2, BCDIN3D, TINCR, SAAL1, B4GALNT4, ZNF785, B4GALT7, LASP1NB, RPS6KA4, MAPK15, TMC7, SEMA4B, COMTD1, NOTCH1, TMEM266, B3GALT6, CHKB, ZGLP1, FASTKD4, PVR, PTGES2, ACAA1,
C1QTNF1, SHOX, DHX34, LONRF2, CDT1, CD40, METAP1, P2RX1, TMEM42, CIDEC, ZNF146, NHERF2, KCTD11, NUP43, SLCO6A1, ADAM33, SCARF1, MAPK3, MAFK, ATP5MK, SSX1, ZNF703, ANKRD33, CLIP2, ASB1,
P2RX4, PRPF38B, TMEM91, MRPL10, HOMER1, LYN, SEC14L2, PPFIA3, CABP5, NAPB, SACK1H, LZTS1, DCAF5, SOX8, MCOLN3, TLCD2, RNASEH1, NUDT3, ACOT7, CATSPER3, USP1, DMKN, HEMK1, ANKRD13B, KLK6,
CHKA, BRIP1, TASOR, MPND, SLCO4A1, VDR, CLCN7, HLA-E, GPS1, CHD1, CDAN1, GAK, FGFRL1, MEX3C, ZFP82, MED22, CYREN, ANGPTL4, MIIP, STAU1, GRIP2, AGRN, FBXW11, RAB4A, AQP12B,
CRYZL1, GAS2L2, PXDN, C8G, FBXW5, XKR8, NSMCE1, DYNC1LI2, XPO4, FBN1, TM7SF2, TLCD5, NCALD, IRX4, PARP3, RFPL3, ANXA6, PARG, SLC15A4, MMACHC, TOMT, MIA3, TEKT4, ZMYM2, LRRC75B,
ILKAP, PGAM5, GSC2, CEND1, ZNF318, LRRC41, KIZ, TMBIM1, MAST3, RANGAP1, L3MBTL1, OTUD4, CFAP45, KRT86, SETD1B, TMPRSS5, PER3, WASF2, CYBA, USP24, SEPTIN9, PTBP3, NYAP1, COX10, NSMCE4A,
PDE4C, MTMR12, GLS2, EEF1D, ADGRA3, GRAMD2A, RUFY4, FOXC1, NPPA, CYP4V2, RNF17, SHOX2, ZFAND5, ATAD2B, LRRK1, HSPB1, KLK5, CD300E, POMT2, ZNF287, GPR17, ZZEF1, EHMT2, NEXMIF, CAMK2D,
ITPK1, NABP2, ANKRD33B, DDX18, KLHL25, UBE2J1, FAM110A, FAM110C, NOL6, YWHAE, CYS1, COL7A1, PHLDB3, LGALS7B, AIRE, TNFSF4, DVL2, PYGO1, NDST2, FRMD3, DPY19L2, NPHP4, BBS7, CYB5R2, POLN,
HAUS3, SFRP1, JADE1, LMAN2, LRRC10B, TSPYL1, BEGAIN, SNX29, FBXW9, PLXNB3, SSX2IP, GUCY1A2, NKX3-1, GJB2, VSTM5, ZFR, SIM1, LRRC26, WDR86, EVPLL, SELENOM, KCNJ12, ZNF552, SKI, DDX41,
CHMP4B, STK40, TUBB3, HSD3B7, DENND1B, SYCE1, KCTD21, DHDDS, CEMIP, SLC24A3, RNF212, SPRN, PCDH8, ASCC3, IGLL1, LRRC63, CHRND, TGFB1, SSU72, SLC25A25, CCDC3, SQOR, GFER, RBMY1J, HRAS,
HACD2, ABCA3, CIAO1, LIMS2, ZNF835, SPHK2, BCL2L13, MRPL34, HMGB2, MRPL30, IL6ST-DT, SYNJ2, TMEM59L, UBE2Q1, ZNF395, POLR2E, DCHS1, VDAC1, FOXH1, PPP1R16A, ZIC2, COPS7B, PER1, ISCA1, ZNF142,
MTMR9, UBL3, BCLAF3, MFAP2, EVA1C, MAT2A, ACAD11, DRGX, ADCY6, AIFM3, CRHR1, ADISSP, CHCHD7, ERRFI1, FERD3L, GNAQ, NAB2, GMNN, COQ10A, SGTB, REX1BD, MTSS2, NAA10, SAMHD1, PLAG1,
FDXR, AUNIP, HDAC9, SLC43A2, DDX54, FBRSL1, AP1S3, FLT4, FAM219A, IL17RB, FOXE1, C2CD4D, PTH1R, SBK2, SMIM10L2B, RGS7, YBX2, AKAP8, ZNF846, PNCK, WIPI2, PPM1K, CRELD2, MDH2, HACL2,
RNASE10, TMEM97, PRDM6, EIF3J, VEZF1, TFE3, TMEM200C, TACSTD2, ASTN2, GPR176, WEE1, AP3D1, SLC22A31, TEF, JAK1, KCNQ2, ABCD1, UFSP1, GMDS, FKBP1A, ZNF787, ADGRG3, HYAL3, NAA80, KIF19,
SMAD9, USP34, DCAF12L1, TMEM267, JOSD1, ZNF362, KLF3, FAM78A, PIKFYVE, ITGB1BP1, LRRC4B, PINX1, B4GALT5, TAS1R2, LLGL1, SMPD3, RAB32, SYT7, CIMIP3, MYO18A, ANKS6, F2RL3, JMJD8, SP7, CCDC6,
TAPT1, GKN1, PPP2R3B, EIF2A, MYO5A, SPPL2A, RLIM, ALS2CL, GPR161, ASPG, GFPT2, NPFFR1, NBPF15, WNT3A, GAD2, ARHGEF12, FMN1, FBXL17, NMNAT2, KRTAP10-10, E2F7, ST8SIA6, AUTS2, XXYLT1, CYTH3,
TMEM229A, GMFG, B4GALT6, PGLYRP4, MAP3K5, PGAP2, NMT2, ACE, ITM2C, SNAPC2, AP4B1, PROC, SEL1L3, STXBP6, BHLHE23, KCNA3, IQSEC1, CDHR2, CYP27C1, MAGEC2, TMEM132D, IRX3, ABCC4, GRIN2A, GALNS,
TCF20, AIF1L, TRAF3, LDB3, SDC1, HECTD3, EPB41L3, TLE4, SCRN1, PIK3AP1, WNT6, LAMA1, COL11A2, PIP4K2A, PKDREJ, NRCAM, LIN54, UBR7, CAMTA2, RBFOX2, PDZD4, GJA3, KSR1, XKR6, MTA3,
NKAIN4, RASSF10, FOXD1, NFATC1, MAP2K2, BACE1, ARPIN-AP3S2, TNFSF12, ARL6IP6, ZNF160, IFNAR2-IL10RB, COX8A, FITM1, FBXL2, RPL36, PQBP1, ATP6V0E1, RBM3, CCDC126, DIS3L2, COA7, LDHAL6A, RPS6KB2, ARL4D, PRSS27,
MIGA2, SHROOM1, DNHD1, CUL5, UBE2V2, DSCAM, DPP7, CLDN6, ZNF490, LHPP, RPS11, DYNC2I1, PIP5K1A, FAAP20, STRN3, TCTN1, CCDC174, ACOT2, ZG16, CELF5, PTDSS2, VMP1, GDA, RNF125, BICRA,
RPL6, ADGRL1, IL21R, RGN, DUSP18, PRAMEF26, PPP1R27, SH3BP4, SSBP2, TMEM167B, ZFYVE16, GOLT1A, FLYWCH1, SUB1, ERAL1, SYPL2, IFT25, CES4A, PWWP3A, CDK5RAP3, DYRK4, MAP2K1, TIPIN, NOMO3, UHRF1,
ZFYVE19, XAF1, EMILIN1, CFAP141, HAT1, EEF2K, PPP4R2, ZNF451, NIF3L1, ZNF441, OOSP4B, DTNB, BRWD1, AQP10, TRIP12, TMEM268, PGLS, HECA, THTPA, EIF5, GP6, SLBP, GALNT9, LRRC8E, FBXO45,
CAB39, ZNF394, NACA, FAM178B, DHRS13, FAM193A, DEPTOR, PKD1, PKMYT1, TRIM69, MIURF, CHUK, ARL13B, HORMAD2, MAF1, GAMT, CLSTN3, LYPLA2, PAXX, TEN1, ETV2, VCL, SORD, SLC25A42, TSNAXIP1,
GTF2H4, BAHD1, TAOK1, PLIN5, ACAN, NDUFC2-KCTD14, ELP6, PRM2, ITSN2, ZNF606, ANKRD62, UPK1A, GPR75, CDA, ZNF414, PIWIL3, UQCRC1, TMEM179B, DHX30, HNRNPCL4, LCN15, WDR59, HOOK1, ERCC6, IPO9,
CBFA2T2, TBC1D25, SCGB3A1, PSME4, SUPV3L1, ACAP3, CHAMP1, WIPF3, NPC1L1, LARS1, LYPD3, MROH8, CCDC144A, ETFBKMT, ZNF493, CPSF7, SDHAF2, SPACA6, RPS8, PLA2G6, PLXNB1, FAIM, TMBIM6, ADAT3, CAPN9,
SH3RF1, PSG2, UBAC1, TLK2, PTCH2, FOXD2, VKORC1, ENTREP2, SCAI, SLC29A3, REXO4, THUMPD1, ARGLU1, CARS2, CTRB2, LNCOG, SPDYE14, TOP3A, OTUD3, KMT2D, NDUFAF3, MAPRE3, ABRACL, SCNN1D, RNF216,
MAP3K12, NUDT1, MRM2, ZNF844, PICK1, RGS12, MCU, RALGAPA2, CETN3, TLX2, NAGA, CLIC1, FAM171A2, RMI1, KLC3, NSA2, GPR75-ASB3, RASL11A, ADAD2, DHRS9, LHFPL3, PGM5, SPMIP9, CENPVL3, SLC24A1,
INTS14, BEAN1, RAB11FIP1, MAGEA3, FUNDC2, SURF4, STKLD1, APMAP, FHOD1, SOX13, DOK3, ZNF653, CARD16, NINL, SLC71A2, HCN2, KDM5B, LRRC8A, USP2, AP1G2, KIAA0319L, NCDN, SSH3, ASCL5, TGFBR3,
MOGAT3, PLEKHG5, ZMYM1, TEX44, ZNF667, ONECUT3, POLR2L, MYH6, ZNF761, ADRM1, CD79A, TMCO6, PARL, HMGA1, TNNT3, CDCA7L, PLOD3, TPRA1, RAB40B, ENGASE, MMEL1, TBCB, NPAS1, ZNF566, DUSP12,
GFOD1, ZNF121, ERAS, SF3A1, ZDHHC9, NEMP1, SLC30A4, ITPR1, NRG4, MFSD12, SLC25A13, STYK1, ARTN, KIFC3, EN1, PLAAT5, HAX1, EBPL, ACTL6A, CHLSN, TMEM170A, DYNLL1, DAB2IP, TYMS, UQCRQ,
GDF9, ZNF524, UBE2F, METTL24, CERK, ISY1-RAB43, DOCK7, TBL2, TM4SF5, KATNAL2, UBE2N, HBZ, MTHFD1L, SSTR3, LRRC46, PRG2, SRSF3, RAI2, CHRNA1, GPD1L, SLC25A39, PHTF2, ZNF155, TOLLIP, ANKRD40,
VEGFB, TMEM177, PLCB4, ST8SIA3, TSPAN15, SSH1, DDX4, RUFY2, LBX2, IRF7, CHST14, RAB11FIP4, ADAM8, ELL3, RUSF1, RHBDD1, GNG7, SMIM40, TTI1, RPRD1B, RAB3A, POLR2G, MAGI3, TPM1, VSIR,
FARP1, WIZ, SNX3, IPO8, RIPPLY3, TEX51, TEX2, TMEM50B, GLYR1, WIPI1, TNFSF14, ZNF829, ZNF568, PLA2G2C, PDZD8, ACOT11, NFRKB, CDR2L, SMURF1, ITPKA, SSBP3, JAK3, FERMT1, PHAF1, RRP9,
RC3H1, PLEKHA2, KIF3C, KLRG2, SSX4B, KY, KANSL2, TSPAN4, TLE5, SLC30A1, GIPC1, MTUS1, LCN1, CHCHD10, ISCA2, LCMT1, TMEM182, SLC67A2, ITGAM, GRSF1, RAB39A, ZNF578, RCC1L, LRP8, ARHGAP22,
EME1, PIGQ, NHLRC4, PTGR3, CORIN, ZFAND4, SLC66A2, KLK15, EMC4, TMC4, CPSF2, SDC3, CKAP2L, ZNF197, WNT7A, RNF39, SBDS, WDR37, PITX3, TUBA3E, TSTD2, FXR2, ESRRB, NKX2-4, LSM14A,
HDGFL2, MCPH1, EIF5A2, SRF, PPP2CA, ZCCHC8, SLC35A4, FAM167B, ZNF736, DENND10, ECEL1, ANKRD39, ANKRD23, NEURL4, DDTL, CTAGE8, ANKRD16, FAM168A, SMCR8, MKRN1, VPS54, LRRC74B, XPNPEP3, MMP1, SLC16A6,
SERPINB9, POLE, CBFA2T3, SUGP2, SLC44A1, ZNF573, PDCL3, EGFLAM, CTTNBP2, ILF3, CTNNAL1, IGFBP4, CDPF1, VCY, SOBP, FBH1, ZNF551, CCDC158, TOM1L2, DRC3, TJP1, DSPP, ZNF25, CCDC42, TBX6,
NF2, PLXND1, SBK3, TMEM200B, LPAR1, DCUN1D3, ERI2, COX6B2, GADD45G, FSCN3, PIEZO2, LRRC75A, RSRC1, SH2D2A, FRMD1, HIVEP3, CD79B, PANK1, NBPF11, MAU2, PNMA8C, NKX3-2, ANKRD28, RNF157, CELSR3,
FYCO1, RSKR, CRLF1, GJC2, TP53INP1, NLRC3, WNK4, SACK1E, KREMEN2, MEIOSIN, NTN3, GMFB, GEMIN6, SRSF7, TXLNA, BCL2L10, TMEM160, CALML4, TJP2, CLEC20A, MRGBP, GRM4, RELL1, PEAK1, PPDPF,
EPHA2, VPS28, CHRNA2, MSL1, NUP153, KRT19, BCL9L, FAM168B, SPDYE6, ANXA8L1, IMPA1, CTNS, THOC7, ZC3HAV1L, PIGU, ZNF777, PHYKPL, ARHGAP4, LENG9, EML5, EEF1AKMT2, AK8, ANKRD17, RASEF, KCNH4,
USP49, CHURC1-FNTB, INSYN1, GCLM, CREB3L4, DIP2A, PPIB, CD300LB, GSTZ1, SPI1, TRAPPC5, FAF1, SRSF2, WRN, RARRES2, LMO4, ADARB2, IRF4, TUSC2, MUC6, ZBTB34, TBX18, ZNF584, CORO2A, RUVBL1,
OLIG1, MAGEA9B, PILRA, ZBTB7A, AXIN1, ZNF750, EMID1, MYH7B, DESI2, DICER1, SLC12A7, DUX4, FKBP10, C1QTNF12, XRN2, CEBPB, NNAT, CLN6, PSTPIP2, TEKT5, FNBP1, SLTM, CMC4, TRIM7, NUDCD3,
GAB3, GZMM, TAMALIN, SPATC1L, CTSZ, NCOA2, EZH1, LRBA, MEMO1, RRAGC, APPBP2, DIPK1A, CLDN7, SPIN2B, FEV, MXD3, MON1A, ZNF699, ISM1, TMEM175, PYDC1, RNF40, BICD2, DUSP5, FOXK1,
ZCCHC24, XYLT1, ARHGDIA, CASK, NKAIN1, MCL1, PKP3, NSMF, WNT4, RCOR1, SIGLECL1, HRCT1, PARD3, ZG16B, ADAMTS8, EIF4E1B, TTC6, TTC28, PHGDH, FBXO44, ECHDC3, SLC4A11, TNFRSF10A, CLEC5A, TEX15,
COL1A1, ADSS1, BMP7, GPR108, KCNB1, ABHD11, SBNO1, CCDC154, MPPED2, TH, DMPK, TADA1, NBPF20, PLPP2, ERMAP, HAND1, RAB22A, MEGF11, LOXL4, SYT5, PAK1IP1, JAZF1, RBBP5, UCKL1, PPP1R1A,
GP9, CDX1, TRAM1, BBS9, PSMB8, PSIP1, TNFRSF18, SLC34A2, ARHGAP35, NTAN1, TMEM158, SLC6A2, RASGRP4, CHIT1, NHSL1, SYNE3, NCAPG, ALPG, OSMR, FERMT2, HERC2, FAM246A, ACVR2B, ARHGAP32, ENTHD1,
FBXO10, PDS5A, PEPD, GMPS, CCDC71L, CCDC142, MMD2, SH3BP2, ZXDA, RAB6B, CUX2, UPF2, RNPEPL1, SRD5A1, NSUN2, MRPS35, DNAJC27, TWIST2, MAP4K5, MTCH1, MUCL3, MACROD1, PLEKHA4, RD3, CMC2,
NUAK1, GPC1, DNAJC21, MYBBP1A, BNC2, EPB41L2, DOK4, RIMS1, ALOX15, ESYT2, FGF8, PPY, COMMD3-BMI1, TENM4, DGKZ, RASSF7, DNMT1, S1PR2, KLF8, RAVER2, TTC13, GPR153, GFPT1, ENOPH1, CFAP46,
KLF10, TOR2A, VAV2, TIMM17A, DUSP8, AHCTF1, ANKRD1, SLC38A2, RGS9BP, MED13L, ADGRG2, EDIL3, ZDHHC22, FUOM, PATZ1, UBA7, RAB3B, TBC1D4, LRRC4, MTHFSD, NELL1, GFUS, MTRR, SPOCK2, KLF13,
METRNL, GATAD2A, DRICH1, ATXN10, SORT1, KLHL2, SAMD4B, APBB1, OTOF, KANSL1, SYT6, WWC3, HBEGF, TENM1, TTC3, PIGP, MARCHF8, LCORL, GDF7, RAB3IP, CLPTM1L, CHCHD4, SCAF4, DCUN1D5, WNT9A,
SOX11, COL23A1, KRT82, TLCD4-RWDD3, IQCN, KRTAP5-2, SOX18, SCRIB, ELMO1, UBQLN4, GNB1L, RTL10, WDR97, SLC44A3, ANKLE2, RAPGEF5, LZTFL1, MRPS24, SOS2, SMIM29, LRP5, NTF4, DRC4, FGF18, POFUT2,
PPAN-P2RY11, BARHL1, SLC15A1, ZNF433, OAT, DBNDD1, RANBP9, ENAH, TMED4, SHANK3, KCNG3, E2F8, IGFBPL1, CDYL2, PLXNB2, TGFBRAP1, REEP5, MYDGF, APOOL, PRPF40A, RGPD3, LYG1, CYGB, LHX4, PFDN5,
PNLIPRP2, PRELID3A, TPST2, CCL26, MCMBP, MRAP, WDR5, STX11, SCAMP5, PNMA5, RNF114, SECISBP2, TP53INP2, SH3RF2, KRT39, SLC25A41, FAM209B, DNAJC11, CLDN25, ATP5MC1, GET3, CD300LF, CD3D, EXD1, MICOS10,
ABHD15, MCEMP1, ZNF888, KIF3B, THAP10, LRRC32, ACSF3, TBCD, MRPL16, H2AX, VKORC1L1, PCGF6, OXT, NDUFS5, SLC4A1AP, ANAPC13, ICAM5, SPTBN2, TOP6BL, RINT1, RPA4, PROS1, ISG15, CPHXL, IL34,
ALDH7A1, URAD, CABYR, PHKA1, TNFRSF17, POLR2I, ROPN1L, SAT2, WWOX, OXA1L, RUNX1, SPDYE21, RPS24, NPIPA3, FSCN1, SOCS1, BCAS3, TMEM82, ARHGAP33, PERM1, FAM241A, PTP4A2, SLC25A3, CD209, NMRK2,
ALKBH7, ATP10A, THEMIS2, GPR160, TSSK4, HDAC11, KXD1, PLA2G4B, IGSF22, CTSG, MTA1, PHLDB1, WDR45, NXT1, PMEPA1, RPAP1, LYL1, SPATS2, LZTS3, KHK, ADGRD2, SYCP2, NPS, GSDMB, ARRDC5,
MVK, GBGT1, PLP1, GPR33, F2R, CCDC74B, MTHFD2, ATP1A4, ZNF37A, CD151, TMEM223, S100A12, KRTAP15-1, PRDM10, ZSCAN4, USP19, RPS4Y1, MTA2, UBA52, DDX1, SCGB2A2, ZNF107, MCTS1, TYW1, SCAMP4,
TTLL11, TCP11L1, PUM3, CSRP1, LUC7L, MDM2, MRPL55, TMEM219, ERP29, TUBG1, UBE2D4, URGCP, PIGG, ZNF721, P3R3URF, LNCEGFL7OS, RNF151, AXIN2, CDNF, ONECUT2, PSEN1, ZNF786, SLC1A6, GABARAPL1, FOXA2,
KPNB1, PRPF19, OR14A2, ARFGEF2, ZDHHC18, SAA2, SOD2, RTF2, LHX6, SPO11, HIRIP3, INO80E, CCNQ, CCL24, TIMM22, CCDC73, LRRC58, CEBPG, ACSM1, MDP1, CNPY3, RPS15A, LBHD2, PPM1G, TMPRSS9

Link: https://ncbi.nlm.nih.gov/gene/54989
